Organism: Rattus norvegicus
Source: miEAA, GO Annotations indirect mature

microRNAs (1):
- rno-miR-192-5p

microRNA set: fatty acid binding (GO:0005504)
